voltage-gated chloride channel activity
Rattus norvegicus, Gene Ontology annotations

Enables the transmembrane transfer of a chloride ion by a voltage-gated channel. A voltage-gated channel is a channel whose open state is dependent on the voltage across the membrane in which it is embedded.

Identifier: GO:0005247
Synonyms: voltage gated chloride channel activity; voltage-dependent chloride channel activity
Parent terms: is a chloride channel activity; is a voltage-gated monoatomic anion channel activity
Aspect: molecular function
Evidence codes: IBA biological aspect of ancestor; IDA direct assay; IEA electronic annotation; IMP mutant phenotype; ISO sequence orthology; ISS sequence or structural similarity; TAS traceable author statement

Genes annotated directly (12):
- Ano1 (anoctamin 1): enables, IEA; ISO
- Ano6 (anoctamin 6): enables, IEA; ISO
- Clcn1 (chloride voltage-gated channel 1): enables, IDA PMID:1659664; IEA; IBA; ISO
- Clcn2 (chloride voltage-gated channel 2): enables, IDA PMID:1311421; IMP PMID:1334533; IDA PMID:8816717; IEA; 2 more
- Clcn3 (Cl-/H+ antiporter 3): enables, IDA PMID:10915634
- Clcn4 (Cl-/H+ antiporter 4): enables, IEA
- Clcn5 (Cl-/H+ antiporter 5): enables, IDA PMID:8626585; IEA; IBA; ISO
- Clcn6 (Cl-/H+ antiporter 6): enables, IEA; IBA; ISO
- Clcnka (chloride voltage-gated channel Ka): enables, TAS PMID:8041726; IEA; IBA
- Clcnkb (chloride voltage-gated channel Kb): enables, TAS PMID:8041726; IEA; IBA
- Clic1 (CLIC family member 1): enables, TAS PMID:15190104
- Tmc4 (transmembrane channel-like 4): enables, ISS; IBA; ISO
